Transcription factor: SCMH1 (Scm polycomb group protein homolog 1)
Species: Homo sapiens
Database: ChEA3 tissue library, adipose
Content: genes co-expressed with the factor in samples of this tissue

Co-expressed genes (300):
TBC1D13, USP30, CSNK2A2, FN3K, FBXO27, HLF, ZNF592, XRCC1, STAT5A, GSTM4, TBL1X, NFYC, DCAKD, SP2, THEM4, RET, ANGEL1, RBPMS2, EEF1AKMT3, TYRO3, RNF214, RAB5B, GAB2, CALCOCO1, CTCF,
FAHD2A, LAS1L, EPB41L1, PARP6, YY1AP1, DCAF5, MINDY1, SH3KBP1, MAPT, SLC25A23, RNF157, RP11-452N17.1, MAOB, SLC48A1, STXBP1, MACROD2, GRIPAP1, CLCN6, PDK2, PPP1R3E, CNTFR, APOD, SMARCC2, TBX15, FAM149A,
HPSE2, ABHD14B, ASCC2, BCORL1, FBXO17, SLC6A8, PPOX, MOCS1, BCL6, WBP2, KCNIP2, ABCA3, WDR20, CPNE2, HECTD3, POLR2J4, PHF2, NUP214, PPFIBP2, SYBU, HIRIP3, TAPBPL, KCNQ4, CYP4F11, TESK1,
ZNF135, MRAS, HMCES, R3HDM1, ZNF444, AKT2, SRRM1, ADCYAP1R1, STK40, KLC4, SLC29A1, ZHX2, PHYHD1, PTPN3, PTGDR, VPS4A, PHKA2, SNAP29, TOB2, TECR, NR1D1, NCOA5, PPARG, ZFP2, RAD23A,
ECHDC2, SAP130, SIRT5, RABEPK, CDH23, SF3B2, IFT122, TEF, SCN4A, TMEM268, CCDC92, THRA, CDK5RAP1, NUPR1, CZIB, BATF2, TMEM132C, TTC39A, GNG7, GNAL, PRKACA, MTATP6P1, GRK3, TACC2, IL15RA,
EPM2A, HEY2, NCOA6, CASC3, NDUFA10, AIFM2, PAAF1, RNASEK-C17orf49, COX14, ADGRL1, PHF21A, ANKRD65, SGCG, ZNF76, C22orf39, COPS7B, INTS10, PRIMA1, GOLPH3L, RMND5B, ZNF362, TMEM143, CIDEB, PMF1, COA8,
CS, KLHDC4, CHRNA7, TBP, CIZ1, DIS3L, RAB7A, TTC31, QRICH1, TRARG1, MTMR3, PRUNE1, HGSNAT, WIPF2, GIT1, POLR2H, RUBCN, GFRA1, LETMD1, TGFBRAP1, RERE, MAML3, TMEM186, ANKHD1-EIF4EBP3, RGS3,
COQ8A, AHCYL1, SERPING1, KAT14, MGST3, LINC02210, TPM3P9, SGF29, RBPMS, GYG2, BORCS8, GCOM1, EPHX1, ALKBH2, PSMF1, ACOX2, PLAAT3, TMEM18, PPP1R13B, AQP7, PRKRIP1, STAU1, PPDPFL, ARHGEF11, TENT4A,
GSTM2, ENSA, TUBB2BP1, DGAT1, VTI1B, TK2, ZNF318, PYROXD2, PTPRA, PER3, ZNF384, DRC4, ZNF419, NDN, CIART, CCDC69, CIDEC, ETFB, MYLIP, NUBP1, GGA3, ANKRD53, PARP3, A2ML1, FAHD2B,
MT-ND4L, HABP4, SFMBT2, TDRKH, ANAPC11, NMUR1, PATL1, ASPNAT, TCEA3, ESYT1, XPO7, MAN2A2, CAPNS1, CCDC97, MYRFL, FXYD6, DMC1, VPS39, GPATCH8, C2CD2, ECH1, BRD2, HFM1, SF3A1, PIGZ,
SHISA7, NBR2, PLEKHA7, CBFA2T3, ARNT, FGD5, AC006014.8, AKAP1, RP11-386M24.4, CXXC1, CHRAC1, RP11-402K9.1, LRIG1, ADCY1, EPB41L4B, FBXW4, IFT54, TMEM17, PIPSL, TNFSF12, SLC35H1, HADH, HCAR1, ITFG2, RP11-176H8.3,
MOB3B, NDRG2, RP1-159M24.1, RPL37P23, HNRNPUL1, RLIMP2, ANGPTL2, UBALD2, MAPKAP1, CTC-338M12.13, CAPN6, RP11-244J10.1, ARG2, HSP90AB3P, DPY19L1P2, ARRB1, RPL14P3, ANKEF1, ORMDL3, PPP1R1A, SLC29A4, CHST6, EFHC2, NPR1, HSPB6
